Organism: Homo sapiens
Source: miEAA, miRWalk Pathways mature

microRNAs (50):
- hsa-miR-125a-5p
- hsa-miR-671-5p
- hsa-miR-23a-3p
- hsa-miR-30a-5p
- hsa-miR-1-3p
- hsa-miR-122-5p
- hsa-miR-1226-3p
- hsa-miR-335-5p
- hsa-miR-375-3p
- hsa-miR-1225-5p
- hsa-miR-149-5p
- hsa-miR-92a-3p
- hsa-miR-520a-3p
- hsa-miR-1296-5p
- hsa-miR-32-5p
- hsa-miR-520b-3p
- hsa-miR-124-3p
- hsa-miR-143-3p
- hsa-miR-484
- hsa-miR-23b-3p
- hsa-miR-125b-5p
- hsa-miR-342-5p
- hsa-miR-15b-5p
- hsa-miR-320a-3p
- hsa-miR-20a-5p
- hsa-miR-106b-5p
- hsa-miR-98-5p
- hsa-miR-128-3p
- hsa-miR-148a-5p
- hsa-miR-520e-3p
- hsa-miR-455-3p
- hsa-miR-99b-5p
- hsa-miR-221-3p
- hsa-miR-34a-5p
- hsa-miR-15a-5p
- hsa-miR-193b-3p
- hsa-miR-18a-5p
- hsa-miR-10b-5p
- hsa-miR-10a-5p
- hsa-miR-330-5p
- hsa-miR-423-3p
- hsa-miR-615-3p
- hsa-miR-769-5p
- hsa-miR-93-5p
- hsa-miR-155-5p
- hsa-let-7b-5p
- hsa-miR-197-3p
- hsa-miR-16-5p
- hsa-miR-26b-5p
- hsa-miR-346

microRNA set: hsa00052 Galactose metabolism
